Organism: Homo sapiens
Source: Enrichr library Rare Diseases AutoRIF ARCHS4 Predictions
Set type: genes associated with a disease
Resource: https://amp.pharm.mssm.edu/geneshot/

Genes (200):
A1CF AADAC ABCB4 ABCC6 ABCG5 ABCG8 AC236040.1 ACAA1 ACOT12 ACOX2 ACSM5 ACY1 ADH1A ADH1C ADH4 ADH6 AFM AGFG2 AGT AGXT AGXT2 AHSG AKR1C4 AKR7A3 ALB
ALDH4A1 ALDOB AMBP AMDHD1 AMN ANGPTL3 ANPEP APOA2 APOA5 APOB APOC1 APOC2 APOC3 APOC4 APOC4-APOC2 APOH APOM ARG1 ARSL ASGR1 ASGR2 BAAT C1orf115 C1RL C2
C3 C3P1 C4A C4B C4BPA C5 C6 C8A C8B C9 CCL15-CCL14 CDHR2 CDHR5 CES2 CFB CFHR2 CFHR5 CFI CIDEB CPB2 CPN1 CREB3L3 CTDSP1 CYP2C18 CYP2C8
CYP2C9 CYP2D6 CYP2E1 CYP2J2 CYP4A11 CYP4F12 CYP4F2 DGAT1 DPYS ENTPD5 F11 F12 F13B F5 F7 F9 FABP1 FGA FGB FGG FGL1 FMO5 FTCD G6PC1 GBA3
GJB1 GLUD1 GLYCTK GNMT GSTA1 GYS2 HAO1 HAO2 HGD HGFAC HNF4A HP HPD HPN HPR HPX HRG HSD17B6 IGFALS INHBC ITIH1 ITIH2 ITIH3 ITIH4 KHK
KIAA2013 KNG1 MASP2 MAT1A MBL2 MLXIPL MOGAT2 MOGS MST1 MST1P2 MTARC2 MTND4P20 MTTP NAT2 NR1H4 NR1I2 ORM1 ORM2 OTC PAH PCK1 PCK2 PCYT2 PLA2G12B PLG
PON1 POR PRAP1 PROC PRODH2 RAB17 RBP5 REEP6 RP11-903H12.5 RP4-608O15.3 RP5-966M1.6 SAA4 SEC16B SELENOP SEMA4G SERPINA1 SERPINA11 SERPINA4 SERPINA5 SERPINA7 SERPINC1 SERPIND1 SERPINF1 SERPINF2 SLC17A4
SLC22A1 SLC22A7 SLC23A1 SLC25A47 SLC28A1 SLC2A2 SLC38A3 SLC39A14 SLC39A5 SLC5A9 SLCO1B1 SMLR1 TF TM4SF5 TMEM176A TMEM82 TMPRSS6 UGT1A4 UGT2B10 UGT2B4 UGT2B7 UROC1 VIL1 VTN XPNPEP2

Gene list: Acardia
